# dihydropyrimidinase activity

Organism: Canis lupus familiaris
Source: Gene Ontology annotations
Aspect: molecular function
Evidence codes: IBA biological aspect of ancestor; IEA electronic annotation

Catalysis of the reaction: 5,6-dihydrouracil + H2O = 3-ureidopropionate.

Genes annotated directly (1):
- DPYS (dihydropyrimidinase): enables, IBA; IEA

Shown not to apply (3):
- DPYSL5 (dihydropyrimidinase like 5): enables, IBA
- DPYSL4 (dihydropyrimidinase like 4): enables, IBA
- DPYSL2 (dihydropyrimidinase like 2): enables, IBA

Identifier: GO:0004157
Parent terms: is a hydrolase activity, acting on carbon-nitrogen (but not peptide) bonds, in cyclic amides
